Helix pomatia: curated Gene Ontology annotations
Source: UniProt-GOA
Evidence codes: EXP inferred from experiment; IDA direct assay

intermediate filament (cellular component, GO:0005882)
- P16274 (Non-neuronal cytoplasmic intermediate filament protein A): part of, IDA PMID:3181126
- P16275 (Non-neuronal cytoplasmic intermediate filament protein B): part of, IDA PMID:3181126

synapse (cellular component, GO:0045202)
- SYN (Synapsin): located in, EXP PMID:20159961; located in, EXP PMID:17726061
